FRAS1 (Homo sapiens): relations recorded in curated interaction databases

FRAS1 interacts with ADAM30 (BioGRID) [PMID 33961781]; ADAMTS17 (BioGRID) [PMID 33961781]; ADAMTS4 (IntAct/BioGRID) [PMID 28514442, 33961781]; ATP2A1 (BioGRID) [PMID 34079125]; B3GAT2 (BioGRID) [PMID 33961781]; BCAP31 (BioGRID) [PMID 34079125]; BCOR (IntAct/BioGRID) [PMID 27505670]; C2CD4B (BioGRID) [PMID 33961781]; CBLN4 (BioGRID) [PMID 33961781]; CCN6 (BioGRID) [PMID 33961781]; CDHR4 (BioGRID) [PMID 33961781]; CEACAM8 (BioGRID) [PMID 33961781]; CFC1 (BioGRID) [PMID 33961781]; CHST8 (IntAct/BioGRID) [PMID 26186194, 28514442]; CMA1 (BioGRID) [PMID 33961781]; CSTL1 (BioGRID) [PMID 33961781]; CTSG (BioGRID) [PMID 33961781]; CUL3 (BioGRID) [PMID 35563538]; DEFA5 (IntAct/BioGRID) [PMID 28514442, 33961781]; DERL1 (BioGRID) [PMID 34079125]; DHX9 (IntAct/BioGRID) [PMID 30021884]; DKKL1 (IntAct/BioGRID) [PMID 28514442, 33961781]; DNAJC25 (BioGRID) [PMID 33957083]; DVL2 (BioGRID) [PMID 34299191]; EMD (BioGRID) [PMID 34079125].
FRAS1 interacts with EP300 (BioGRID) [PMID 33742100]; FBXO2 (BioGRID) [PMID 33961781]; FBXO6 (BioGRID) [PMID 32409323]; FCGR1A (IntAct/BioGRID) [PMID 28514442]; GGH (BioGRID) [PMID 33961781]; GML (IntAct/BioGRID) [PMID 28514442, 33961781]; GPHA2 (IntAct/BioGRID) [PMID 26186194, 28514442, 33961781]; GPIHBP1 (BioGRID) [PMID 33961781]; H2BC9 (IntAct/BioGRID) [PMID 30021884]; HPSE2 (BioGRID) [PMID 33961781]; ICAM4 (BioGRID) [PMID 33961781]; IFNE (IntAct/BioGRID) [PMID 28514442]; IGFL3 (BioGRID) [PMID 33961781]; IL5RA (BioGRID) [PMID 33961781]; INHBE (BioGRID) [PMID 33961781]; KLK11 (BioGRID) [PMID 26186194]; KLK3 (BioGRID) [PMID 33961781]; KLK5 (IntAct/BioGRID) [PMID 26186194, 28514442, 33961781]; LGALS1 (BioGRID) [PMID 33961781]; LIPH (BioGRID) [PMID 26186194]; LRRC4C (IntAct/BioGRID) [PMID 28514442]; LRRTM1 (IntAct/BioGRID) [PMID 28514442, 33961781]; LYPD1 (BioGRID) [PMID 33961781]; LYZL1 (IntAct/BioGRID) [PMID 28514442, 33961781]; MGAT4C (IntAct/BioGRID) [PMID 28514442, 33961781].
FRAS1 interacts with MKI67 (IntAct/BioGRID) [PMID 26949251]; NCR3 (BioGRID) [PMID 33961781]; NEK4 (IntAct/BioGRID) [PMID 25798074]; NMS (BioGRID) [PMID 33961781]; NTN5 (BioGRID) [PMID 33961781]; NXPH2 (BioGRID) [PMID 26186194, 33961781]; NXPH3 (BioGRID) [PMID 33961781]; OS9 (IntAct/BioGRID) [PMID 28514442]; PODN (BioGRID) [PMID 33961781]; PPP2R5A (BioGRID) [PMID 33961781]; PRELP (BioGRID) [PMID 33961781]; PRG2 (BioGRID) [PMID 33961781]; PRG3 (IntAct/BioGRID) [PMID 28514442, 33961781]; PRKN (BioGRID) [PMID 35256949]; PRTN3 (BioGRID) [PMID 33961781]; PSG8 (IntAct/BioGRID) [PMID 28514442, 33961781]; PTPRK (BioGRID) [PMID 26186194]; PVRIG (BioGRID) [PMID 26186194]; QPCT (BioGRID) [PMID 26186194, 33961781]; RPL10 (BioGRID) [PMID 33961781]; RPN1 (BioGRID) [PMID 32788342, 34079125]; RPN2 (BioGRID) [PMID 34079125]; SCGB1D1 (IntAct/BioGRID) [PMID 28514442, 33961781]; SDF2L1 (BioGRID) [PMID 33961781]; SEC61B (BioGRID) [PMID 32788342, 34079125].
FRAS1 interacts with SEC62 (BioGRID) [PMID 34079125]; SIRPD (BioGRID) [PMID 33961781]; SLAMF1 (IntAct/BioGRID) [PMID 28514442]; ST7 (BioGRID) [PMID 29395067]; ST8SIA4 (IntAct/BioGRID) [PMID 28514442, 33961781]; SUSD4 (IntAct/BioGRID) [PMID 26186194, 28514442, 33961781]; TAFAZZIN (IntAct/BioGRID) [PMID 26186194, 28514442, 33961781]; TCP1 (IntAct/BioGRID) [PMID 30021884]; TGOLN2 (BioGRID) [PMID 35696571]; TIMP3 (BioGRID) [PMID 33961781]; TOP3B (BioGRID) [PMID 35748872]; TP53 (IntAct) [PMID 20227041]; TRGV3 (BioGRID) [PMID 33961781]; TRIM25 (BioGRID) [PMID 29117863]; VEGFD (BioGRID) [PMID 33961781]; WDR25 (BioGRID) [PMID 33961781]; WDR76 (BioGRID) [PMID 31353912]; WNT4 (BioGRID) [PMID 26186194]; XAGE1A (IntAct/BioGRID) [PMID 28514442]; XAGE1B (IntAct/BioGRID) [PMID 28514442]; ZFP41 (IntAct/BioGRID) [PMID 26186194, 28514442, 33961781]; ZNF408 (IntAct/BioGRID) [PMID 28514442, 33961781]; ZNF444 (BioGRID) [PMID 33961781]; ZNF707 (BioGRID) [PMID 33961781]; ZPBP2 (BioGRID) [PMID 26186194].
FRAS1 interacts with ZRANB1 (BioGRID) [PMID 35944360]; ZSCAN21 (BioGRID) [PMID 33961781].